# Dermatofibrosarcoma Protuberans

Organism: Homo sapiens
Source: Enrichr library DisGeNET
Set type: genes associated with a disease
Resource: https://www.disgenet.org

Genes (31):
ADA, CD34, CDK4, CDKN2A, COL1A1, CTAG1A, CTAG1B, DES, EGFR, ERCC2, ERCC5, INSR, MDM2, MIB1, MKI67, MMP11, OMD, PDGFB, PDGFRA, PDGFRB, PRKCA, PTK2B, S100A1, S100B, TGFB1,
TGFBR2, TP53, TP73, USP6, VCAN, VIM
